heritable pulmonary arterial hypertension
Homo sapiens, GenCC gene-disease validity submissions

Identifier: MONDO:0017148

Genes (8):
- ATP13A3 (ATPase 13A3): supportive (autosomal dominant, Orphanet) PMID:34493544
- BMPR2 (bone morphogenetic protein receptor type 2): supportive (autosomal dominant, Orphanet) PMID:19555857 PMID:20301658
- CAV1 (caveolin 1): supportive (autosomal dominant, Orphanet) PMID:22474227
- EIF2AK4 (eukaryotic translation initiation factor 2 alpha kinase 4): supportive (autosomal dominant, Orphanet) PMID:25512148
- GDF2 (growth differentiation factor 2): supportive (autosomal dominant, Orphanet) PMID:37249087
- KCNK3 (potassium two pore domain channel subfamily K member 3): supportive (autosomal dominant, Orphanet) PMID:23883380 PMID:24951767
- SMAD9 (SMAD family member 9): supportive (autosomal dominant, Orphanet) PMID:21920918
- TBX4 (T-box transcription factor 4): supportive (autosomal dominant, Orphanet) PMID:23502781 PMID:23592887
